ABpraaaa
Caenorhabditis elegans, Alliance of Genome Resources curated wild-type expression

embryonic cell

Identifier: WBbt:0006442
Parent terms: is a embryonic cell

Genes expressed here (5):
- egl-18 (Putative transcription factor egl-18): (Nematoda Life Stage, in situ reporter) PMID:11532911
- elt-6 (Transcription factor elt-6): (Nematoda Life Stage, in situ reporter) PMID:11532911
- hlh-2 (Helix-loop-helix protein hlh-2): (Nematoda Life Stage, immunohistochemistry) PMID:9187144
- pes-1 (Forkhead box protein pes-1): (Nematoda Life Stage, in situ reporter) PMID:8162851
- ten-1 (EGF-like domain-containing protein;Teneurin-1;Tox-GHH domain-containing protein): (Nematoda Life Stage, in situ reporter) PMID:15936327
